Oncogenic MAPK signaling
Homo sapiens, miEAA, miRPathDB Reactome mature

microRNAs (30):
- hsa-miR-19b-3p
- hsa-miR-6859-3p
- hsa-miR-550a-3p
- hsa-miR-143-3p
- hsa-miR-92a-3p
- hsa-miR-3654
- hsa-miR-139-5p
- hsa-let-7a-5p
- hsa-miR-1268a
- hsa-miR-126-3p
- hsa-miR-2681-5p
- hsa-miR-19a-3p
- hsa-miR-214-3p
- hsa-miR-224-5p
- hsa-miR-31-5p
- hsa-miR-148a-3p
- hsa-miR-585-3p
- hsa-miR-4662a-3p
- hsa-miR-1268b
- hsa-miR-200c-3p
- hsa-miR-494-3p
- hsa-miR-140-5p
- hsa-miR-200b-3p
- hsa-miR-487a-3p
- hsa-miR-218-5p
- hsa-miR-4639-5p
- hsa-miR-4640-3p
- hsa-miR-181a-5p
- hsa-miR-3115
- hsa-miR-378a-3p
